Organism: Mus musculus
Source: Enrichr library MGI Mammalian Phenotype 2017
Set type: genes associated with a phenotype

Genes (39):
- Fat3 (FAT atypical cadherin 3)
- Foxn4 (forkhead box N4)
- Tgfb2 (transforming growth factor, beta 2)
- Tulp1 (TUB like protein 1)
- Foxg1 (forkhead box G1)
- Cacna1f (calcium channel, voltage-dependent, alpha 1F subunit)
- Dscam (DS cell adhesion molecule)
- Pknox1 (Pbx/knotted 1 homeobox)
- Rp1 (retinitis pigmentosa 1 (human))
- Cdkn1b (cyclin dependent kinase inhibitor 1B)
- Cdkn2a (cyclin dependent kinase inhibitor 2A)
- Hes1 (hes family bHLH transcription factor 1)
- Clcn3 (chloride channel, voltage-sensitive 3)
- Mitf (melanogenesis associated transcription factor)
- Cabp4 (calcium binding protein 4)
- Adam9 (ADAM metallopeptidase domain 9)
- Vldlr (very low density lipoprotein receptor)
- Phactr4 (phosphatase and actin regulator 4)
- Sv2b (synaptic vesicle glycoprotein 2b)
- Ppt1 (palmitoyl-protein thioesterase 1)
- Tub (TUB bipartite transcription factor)
- Rpl24 (ribosomal protein L24)
- Lrit3 (leucine-rich repeat, immunoglobulin-like and transmembrane domains 3)
- Pdgfb (platelet derived growth factor subunit B)
- Rs1 (retinoschisis (X-linked, juvenile) 1 (human))
- Gnat1 (G protein subunit alpha transducin 1)
- Atp1b2 (ATPase, Na+/K+ transporting, beta 2 polypeptide)
- Fat1 (FAT atypical cadherin 1)
- Gas1 (growth arrest specific 1)
- INS
- Cln3 (CLN3 lysosomal/endosomal transmembrane protein, battenin)
- Pax2 (paired box 2)
- Large1 (LARGE xylosyl- and glucuronyltransferase 1)
- Apaf1 (apoptotic peptidase activating factor 1)
- Col4a1 (collagen, type IV, alpha 1)
- Lemd2 (LEM domain containing 2)
- Arl6 (ADP-ribosylation factor-like 6)
- Prph2 (peripherin 2)
- Rdh12 (retinol dehydrogenase 12)

Gene list: MP:0006069 abnormal retinal neuronal layer morphology
